# Ubiquitin mediated proteolysis

Organism: Drosophila melanogaster
Source: FlyEnrichr library KEGG 2019
Set type: genes taking part in a curated pathway

Genes (65):
abo, ago, Aos1, APC10, Bruce, Cdc16, Cdc23, Cdc27, CG10254, CG14739, CG2924, CG31687, CG33981, CG4502, CG5087, CG5440, CG7220, CG7656, CG8188, ctrip, Cul1, Cul2, Cul3, Cul4, Cul5,
eff, fzr, fzy, HERC2, Herc4, HUWE1, hyd, Keap1, lmgA, lwr, park, pic, RhoBTB, Roc1a, Roc1b, Roc2, shtd, sina, sinah, sip3, Skp2, SkpA, SkpB, SkpC, SkpD,
SkpE, SkpF, Smurf, Su(dx), Traf6, Uba1, Uba2, Uba3, Ubc2, Ubc4, Ubc6, Ubc84D, Ube4A, Ube4B, vih
